# PMC2848307__F1

Organism: Homo sapiens
Source: Harmonizome dataset PFOCR Pathway Figure Associations 2023
Set type: pathway

Survival pathways with their cross-talk and immune regulatory mechanisms are shown in this pictorial representation of the Reed-Sternberg (R-S) cell (Pathway Figure Optical Character Recognition, )

Genes (9):
- CD40 (CD40 molecule)
- CDA (cytidine deaminase)
- IL21 (interleukin 21)
- IL6 (interleukin 6)
- MTOR (mechanistic target of rapamycin kinase)
- MYC (MYC proto-oncogene, bHLH transcription factor)
- PLD1 (phospholipase D1)
- SRC (SRC proto-oncogene, non-receptor tyrosine kinase)
- STAT3 (signal transducer and activator of transcription 3)

Study: PMC2848307
Link: https://pfocr.wikipathways.org/figures/PMC2848307__F1.html
